Organism: Homo sapiens
Source: ChEA3 tissue library, hematopoietic
Content: genes co-expressed with the factor in samples of this tissue

Co-expressed genes (300):
UBE2Q2P12, TIGD4, RP11-330M2.3, DISP1, RP11-247I13.6, CPT2, LRRN3, RP11-64B16.2, CLEC5A, FBLL1, KIAA0040, CPEB3, SEPTIN2, MTFR2, CLP1, RP11-360D2.1, POGLUT2P1, TSPY14P, TNFRSF25, HMGB2P1, RP11-175I17.6, MKLN1, AP000349.1, AP000349.2, CHADL,
AC007322.1, DNMT3L, LCORL, ZC3H6, PCK2, LPGAT1, ZNF443, NDUFA9P1, TIMM9P2, C6orf58, AP000949.1, RPS2P41, LTA, RP4-581F12.1, RP11-455J15.1, RP11-376N17.4, HMGB3P1, CTB-31N19.2, RP11-574K11.27, GRIK4, ALDH6A1, RP1-102E24.6, RP11-792A8.3, ZNF233, VANGL1,
RP11-815J4.6, RP11-491H9.3, MBOAT4, NPY, CCDC15, HNRNPA1P49, SEMG2, TGFB3, OR7E28P, MMP11, RP5-1073F15.1, CTC-459F4.6, STYXL2, RP5-874C20.8, COG7, CLPX, DDX55P1, RP11-281P11.1, RP11-467I20.5, HEG1, CTCF, GSAP, COX6B1P1, FAM32A, RIC8A,
RP11-384A12.1, RP1-199H16.6, RBISP2, RBM22P12, IGBP1P5, GTF2F2P1, HNRNPA1L2, SLC12A4, AL135791.1, TDRD6, RP11-644F5.10, ZNG1F, SUMO2P10, RP11-23J9.6, GALNTL6, UBE2Q2P6, RPS18P9, VDAC1P6, INPP5B, JKAMPP1, HACD1, AEBP2, RP11-365O16.1, RP11-793H13.12, AC022182.2,
RPL7L1P4, AP000580.1, C12orf71, FKBP9P1, IGHV7-81, RNF41, SUMO2P1, LPP, RPL7L1P1, LUZP2, LRIG1, RP11-95J11.1, IQCN, UBE2Q2P16, ACBD6, PBLD, HSDL2, MTF2, SSBP2, NRIP1, CYP2AB1P, ERG, H2AZP3, TIFA, AK6P1,
GTF2F2, NIP7, FBXL15, ITFG2, CEL, SS18, AC009961.5, ZNF608, HSPA8P13, FAM3B, RP11-490K7.4, RP11-324J13.3, UBE2V1P10, NPY6RP, MAST3, RP11-666A8.11, PLG, MANBA, GRK7, TBXA2R, ZKSCAN1, DNAJC16, MAP2K1P1, RP1-228P16.7, PSMD4P1,
RP11-141C7.2, APBB1IP, GLYATL2, RP11-483G21.3, SH3GL3, FICD, TTYH1, IARS1, MYBPC3, ZNF322, CFL2, RP11-91K8.2, AC004938.5, PSD, SERPIND1, ZIC1, AL161905.1, ANAPC13, TTC9, HMGB1P8, AC004019.10, DPPA3, HMGN2P7, ZFP37, NPHP1,
RP11-98E6.1, CLMN, AC010150.1, LCN10, RP11-484L7.1, VDAC1P5, AKT3, PAOX, XRCC6P5, ZBTB43, RCN2, RP11-216L13.16, NEFH, PCDHGB8P, LRMDA, ODR4, ZNF211, COX6B1P4, RPSAP21, HNRNPA1P43, AP4M1, OR6C71P, RP11-74D3.2, LARP4, TEKT5,
UBR2, SEC31B, PSKH1, RP11-508N12.3, ZNF135, RPL35AP19, XRCC6P2, FLG2, HTATSF1P1, LIPE, PLCD3, CINP, COMMD7, ANOS2P, HESX1, HSPA8P7, RP11-130L8.3, CCHCR1, AC016712.1, EEF1A1P13, SLC37A3, CSPG4P11, RP11-1109M24.14, DAXX, TMEM210,
ARPP21, HRC, NBPF11, HIF1A, MYT1L, NOTCH4, ZNF19, GPLD1, RPL29P30, IGSF1, PAK4, APOC1P1, CNTNAP5, AUTS2, GRB14, RDH5, PSMD10P2, TAC4, DSN1, HNRNPA1P76, RP11-101P17.15, MOGAT3, RP11-436H11.1, RP11-925D8.1, SERINC5,
AKR7A3, AC066615.1, SLC52A1, USP49, VDAC1P2, ESRRAP2, CHIC2, TACC2, MRPL54, SLC7A14, MTCYBP19, NAPG, ACTN4P1, HMBOX1, AL365202.1, METTL14, VDAC1P10, ARK2C, MAGEA10, CTD-2509G16.1, UGT8, GLB1L3, AC006461.2, KRT8P48, SREK1,
RP11-302F12.2, ACTG1P23, RP11-44F14.4, RAB3GAP1, P2RY14, P2RX6, TTPAL, FBXL8, CFTR, RP11-252O18.3, ARHGDIG, RP11-2G1.2, TCERG1L, SULT2A1, TRPV3, TFAP4, USP34, BRAF, NADK2, PHF12, RP1-152L7.8, RP11-488L18.6, NECAB1, EIF3FP3, AMD1P4

Transcription factor: ZNF827 (zinc finger protein 827)
